Organism: Homo sapiens
Source: DISEASES (Jensen lab), knowledge channel; confidence from 1 to 5

Genes annotated directly (1):
- SALL4 (spalt like transcription factor 4): confidence 5, MedlinePlus

Term: Duane-radial ray syndrome
A syndrome characterized by upper limb anomalies, ocular anomalies, and, in some cases, renal anomalies and that has material basis in heterozygous mutation in the SALL4 gene on chromosome 20q13.
Identifier: DOID:0060747
Synonyms: acro-renal-ocular syndrome; acrorenocular syndrome; DRRS; DR syndrome; Duane anomaly with radial abnormalities and deafness; Duane anomaly with radial ray abnormalities and deafness
Parent terms: is a autosomal dominant disease; is a syndrome; is a Eye Abnormalities
